Transcription factor: FOXC1 (forkhead box C1)
Species: Homo sapiens
Database: ChEA3 tissue library, lung
Content: genes co-expressed with the factor in samples of this tissue

Co-expressed genes (300):
NPY1R, PRR27, SPTSSB, SOX10, OXGR1, PRLR, PPP1R1B, FDCSP, GLP1R, CLDN10, PRELID3BP4, AQP5, FAM3D, OR7E156P, ROPN1B, CD24, CREB3L4, VTCN1, EPHB3, SFRP1, RP11-276H19.4, CLPSL1, ROPN1, TDRD5, KRTAP21-1,
SLC5A8, CALML5, SOX8, GRHL1, OTX1, KCNN4, ERBB3, BARX2, EHF, HOXC12, SLC4A11, DSP, GLYR1, NDRG2, SLC12A2, BNIP3P33, PPP1R1A, ELF5, UBN1, CD164, LMO4, PROM1, DDR1, MELTF, OR7E140P,
ALDH9A1, TTYH1, DSC2, CES5AP1, HOXC13, VSIG10L, RGL2, NET1, C6orf141, GSTA3, DTNB, GABRR1, PAIP1, ELAPOR1, PADI2, CRISPLD1, SLC14A1, OR7E149P, PALMD, KRT33A, ATP6V0A4, TMEM123, NPY5R, BASP1P1, AP000344.4,
PHB1P4, OR7E110P, KRT23, IL17RC, DZIP1, KCNS1, CRACR2B, CHRM3, OR2B8, SPDEF, ODAM, ATL2, FAIM2, ALDH3B2, ZPLD1, PERP, RP11-666A20.3, PPM1L, AP000350.8, QPCT, TLX1, ITGA6, ARFGAP3, MTMR12, EPCAM,
SLC5A1, CSN2, GALNT13, ATP1A1, HEBP2, CILK1, OR7E155P, OR7E115P, CHRM1, IL17RD, CEACAM1, BEND7, LHFPL1, OGFRL1, PIAS3, NECTIN4, PABPC1L2B, VANGL2, MIA, RASGEF1C, CLSTN1, GNAS, COL9A3, ZNF679, IL17RE,
TOMM20, HMGB3P24, KRTAP5-10, FZD7, HOXC11, SELENOV, GMDS, CMTR1, EIF2A, RTN4RL1, RPS29P2, SERTAD4, HIP1R, S100A1, PRKD3, PABPC1, ZIC1, NMRAL1, SIRAL2, RP11-640I15.2, VPS52, SLC26A2, AC254560.1, PDCD4, SYT7,
GDPD5, COMMD2, ZIC4, RP11-574M7.2, RXRB, SOX13, PLEKHB1, RP11-674E16.1, TRAF4, DNAJA3, SMTNL2, EHMT2, ATF6B, MANSC1, GJB6, RP11-439I14.1, S100B, CCDC160, TRIL, AMOT, PTH2R, ETV6, OR13E1P, PTK7, SERP1,
MBOAT1, CLDN8, MIMS2, MPZL1, TMTC4, MIA-RAB4B, KB-1269D1.8, ANKRD18EP, RP11-295D4.7, EPHA7, RAVER2, ROGDI, CHD3, ATAT1, PPY2P, SH3BP4, ST3GAL4, DNER, DDAH2, EPHB4, RP11-459D22.1, PRSS8, ALDH5A1, OR5G3, KRT6B,
ZKSCAN1, ITGA9, WWP2, AC024937.6, TMEM132A, SMARCD2, MNMIP1, OR7E136P, PCDHB10, TMEM8B, KCNK5, BAG6, ARHGEF37, RP11-258C19.4, RGS7BP, PPL, CT83, PACSIN1, RP1-152L7.5, DSCR8, RPS6, PATZ1, ST8SIA2, PSME4, GNG7,
CTD-3116E22.6, AC019185.2, AZGP1P1, REPS1, PDE9A, UTP20, MSH5-SAPCD1, DEPTOR, TMPRSS5, STK38L, HMGCS1, ELOCP28, SLC39A7, C6orf89, PLXNB3, CARMIL1, ARMCX2, MMUT, TFAP2C, HRCT1, OBP2B, PTTG1IP, BMI1, MTCH1, RPS7,
AJAP1, PRP4K, BRPF3, CTD-2046J7.1, RP11-146B14.1, KCNAB1, ZKSCAN8, RPL12P25, SOSTDC1, PHF10, RP11-488L18.6, SPACA4, ACSS3, TEAD3, SHISA3, ZBTB5, RP11-347H15.2, ZG16B, AC072052.7, RPS10, SVOPL, UCK2, SLC4A3, ASPNAT, RAB3D,
RGP1, GTF3C2, SMAP1, PYROXD2, HORMAD1, ASIC1, DHTKD1, MTCO1P27, RASAL1, RANBP9, LMBRD1, GBA2, ARFGEF3, CPAMD8, ATP9A, PDIA2, OSBPL1A, C21orf140, CD46, CH507-9B2.1, TNK1, BNIP3P32, CTNNB1, CTD-3018O17.5, PYGB
